NFIX (nuclear factor I X)
Homo sapiens, TFLink, small-scale evidence

Targets (3):
- ADRA1B (adrenoceptor alpha 1B): inferred by curator [TRED]; PMID 17202159
- CDKN1A (cyclin dependent kinase inhibitor 1A): inferred by curator [TRRUST]; PMID 29087512, 17130157
- CHI3L1 (chitinase 3 like 1): inferred by curator [TRRUST]; PMID 29087512, 21953450
